PSG4
Homo sapiens, miEAA, miRTarBase mature

microRNAs (25):
hsa-miR-1237-3p, hsa-miR-1248, hsa-miR-146a-3p, hsa-miR-19b-3p, hsa-miR-2276-5p, hsa-miR-301a-5p, hsa-miR-301b-5p, hsa-miR-3183, hsa-miR-3655, hsa-miR-3921, hsa-miR-4433b-5p, hsa-miR-4646-3p, hsa-miR-4653-5p, hsa-miR-4723-3p, hsa-miR-4786-3p, hsa-miR-578, hsa-miR-642a-5p, hsa-miR-6769b-3p, hsa-miR-6817-3p, hsa-miR-6819-3p, hsa-miR-6868-3p, hsa-miR-6877-3p, hsa-miR-6892-3p, hsa-miR-7109-3p, hsa-miR-7843-3p
